NEDD8 conjugating enzyme activity
Saccharomyces cerevisiae S288C, Gene Ontology annotations

Isoenergetic transfer of NEDD8 from one protein to another via the reaction X-NEDD8 + Y = Y-NEDD8 + X, where both the X-NEDD8 and Y-NEDD8 linkages are thioester bonds between the C-terminal amino acid of NEDD8 and a sulfhydryl side group of a cysteine residue.

Identifier: GO:0061654
Parent terms: is a NEDD8 transferase activity; is a ubiquitin-like protein conjugating enzyme activity
Aspect: molecular function
Evidence codes: IEA electronic annotation

Genes annotated directly (1):
- UBC12 (NEDD8-conjugating protein UBC12): enables, IEA
